PMC7788918-13058 2020 1379 MOESM2 ESM.xlsx-S9-S9 Limma Voom Differentially Expressed Genes ESR1 Depleted Recurrences Vs Matched Primaries ESR1
Homo sapiens, Enrichr library Rummagene transcription factors

Study: PMC7788918
Set type: gene sets mined from supplementary tables of open-access papers
Resource: https://rummagene.com/

Genes (1349):
LHX4, BTG2, EPO, DPYD, CCN6, CHN1, WNT10B, HAS2, FZD8, NFKB2, CSF1, IGFBP3, PLAG1, TFG, JAK2, CLP1, CCNG1, IKZF2, HOXC13, FOXO1, CHEK1, SLC66A3, GNA13, KEAP1, TAL1,
NCOA4, PSMD2, DAXX, SMC3, MYB, POLR2H, TEAD1, ZBTB16, PIM1, SDHA, PLA2G2A, NOTCH4, GNA11, U2AF1, FUS, HMGA2, XPO1, MATK, CEBPB, PBRM1, GOT1, BAP1, RHOH, CREB3L1, PTTG3P,
DST, TRHDE, RASGRF2, DDB2, INPP4A, VGLL3, CDKN2B, MYH11, GNAS, AK5, TGFB2, RHBDF2, KRAS, WDR90, CARMIL2, ARID1A, CD36, RAF1, MTUS2, DACH1, COL3A1, USP7, VHL, SS18L1, ENPP2,
SMARCA1, DDIT3, ANLN, NBN, MAPK1, CREBBP, RAD50, CACNA1G, STAT3, SNX29P2, BACH2, COMMD1, FH, CEBPD, CTDSP2, BCL11B, FCGR2B, CYLD, CYP2C9, FOSB, DOT1L, PPARG, RNF213, RAD51, EPHA10,
COG5, GHR, ELK4, EPHA2, PPP2R1A, PPFIA2, FGF23, YAP1, AHI1, HMGA1, ELOVL2, CRTC1, NCOA3, DGKB, CASP7, H3-5, PSD3, CALR, SSX6P, SDHD, CDKN1B, PTTG2, FLT3, PIK3CD, NCKIPSD,
BRD1, NEURL1, SERPINE1, MUTYH, ANKRD28, BHLHE22, CCND1, GDF6, SSX2B, LEF1, CPS1, TP53, ACSL3, TSC2, TEC, YTHDF2, PLCG2, STAT4, ACE, GNAQ, IBSP, FIP1L1, ALDH1A1, SSX7, TAL2,
ZMYM2, FOXO3, BCOR, MMP7, DTX1, CHUK, RUNX1T1, SSX4, LRPPRC, CD70, SETBP1, CDH1, ITK, FHL2, SARNP, ZNF585B, HES1, CDK6, HHEX, SET, HIF1A, HIP1, FOSL1, FGFR4, CASP3,
AKR1C1, TRAF2, SRF, SUZ12, LRRC37B, AHRR, RASGRP1, FUT1, LNP1, GAB1, NTRK3, FBN2, C2CD2L, CREB3L2, SERP2, DCN, SYP, TFDP3, MYD88, NR4A3, TGFBR2, NT5C2, TCF3, SOX2, MAP2,
UTP4, ATM, TIRAP, AK2, NEDD4, MLLT1, IL7R, SSX2, VEGFD, SH3BP1, IGF1R, PAX5, KTN1, HDAC5, PTBP1, DNM2, CXXC4, GRIN2B, DDX3X, ZNF687, HSPA5, DUSP26, STAG2, TERF1, CCNA2,
FLI1, NUP93, PTGS2, TFAP2A, SUV39H2, S1PR2, HDAC1, PMS1, TYK2, DNMT1, HDAC7, PPP2R2B, TNFRSF10B, CTLA4, NGFR, WNT5B, WDR18, PICALM, FLNC, RCOR1, FANCA, BAZ2A, ZRSR2, PCNA, TCTA,
CANT1, TP53BP1, MSH2, NUTM2G, FGF2, CENPF, AXIN1, GRM1, FOXP1, GAS1, CD79A, NDE1, HERPUD1, NRAS, WSB1, SNX29, MNX1, SFRP2, AXL, CD44, FBXW7, TAFA5, SETD7, TOP2A, SERPINF1,
CDK1, LASP1, GNA12, HSP90AA1, PLAU, DICER1, CASP8, WNT7B, AKAP6, CREB1, THBS1, PDGFD, HIPK2, PDGFB, LYN, THRAP3, BIN1, MTOR, CD274, DNM3, ZNF384, LRRC7, FZD3, SPOP, GATA3,
FOXO4, YPEL5, NGF, TPR, HTRA1, HECW1, MAP2K4, BCL7A, CDK5RAP2, TNFRSF11A, RRM2B, ERCC5, DGKZ, HOXD11, TEAD4, SH3GL2, AIP, CCDC28A, H2BC13, EPHA7, NTRK2, AFF3, MDM2, YWHAE, ARRDC4,
ZMYM3, CILK1, ARNT, NUP98, FCGR2C, SNW1, ZNF24, BICC1, PTPRK, ITPKA, RPS6KA2, ARID2, JUN, PHF23, HIPK1, BTG1, SHTN1, EZH2, ARHGEF7, MKI67, CEBPA, CYP2C18, BMPR1A, UBE2B, IKBKB,
CDK9, HOXA11, SRSF2, ABLIM1, TRAF3, H3-3A, SLC7A5, PDCD1, MDM4, HUWE1, SBDS, IL6, DEK, FGFR2, PAK5, MDC1, COL6A3, GADD45B, NDC80, SPRY4, PAK3, LPAR1, EPHB1, LPXN, POM121B,
NUTM2B, SMAP1, COX6C, CCAR2, BRCA2, CD28, PLPP3, CCT6B, RAD21, LMO1, EP300, APOD, DDX10, NFE2L2, MEN1, SUGP2, SH3GL1, EGFR, CARD11, SP1, SRSF3, MRE11, CSF3R, TRIM27, HSPA1A,
RAP1GDS1, PRRX1, NIPBL, GOSR1, IL2RA, TRIM24, CACNA2D3, MAPRE1, ARHGAP26, MB21D2, RCHY1, TPD52L2, BRCA1, ATL1, XPA, VCAM1, RET, RAD51D, ROBO2, NOTCH3, IL12RB2, AMH, FBXO11, IKBKE, TCEA1,
EPS15, RELA, AHR, MALT1, KNL1, FZD7, EPHB6, SMAD6, SRRM3, SGK1, MIPOL1, PAX8, HSPA2, ERCC6, USP42, MAP3K1, MSH3, MNAT1, TET1, PPP2R1B, PDK1, ETV6, CDKN2C, CD79B, RHOA,
TNF, WNT6, FCGBP, NAPA, CUX1, LRRC59, PRKAR1A, GANAB, CAPZB, KANK1, GID4, PI4KA, TGFBR3, ETS1, CIC, MYCL, KCNB1, DDR2, MFNG, EPCAM, ADGRA2, WIF1, CAPRIN1, SOCS2, H2AC8,
H1-2, PRKG2, TNFRSF10D, PPP1R13L, CDH11, GLI1, KDM2B, NUTM2E, SDHAF2, FRS2, POM121C, OFD1, CDC14A, MLLT10, ATRX, CDKN1C, LAMP2, BCL6, CHD2, CNTRL, BUB1B, ARHGAP20, TACC1, ITGAV, GRID1,
ETV4, CTNNB1, TCF7L2, CHL1, KLF4, PDGFRB, KIT, ACVR1C, WNT8B, PRMT1, ELP2, INPP5D, MAPK9, MBTD1, NFATC1, SSBP2, RPA3, EML4, RUNX2, LRRC37A3, TTL, CDKN1A, FGF13, VEGFC, SIN3A,
CHIC2, TYMS, MEAF6, ITGA7, ZC3H7B, FANCI, DNM1, RARA, JAZF1, PLCB1, GOLGA5, SGPP2, TSHR, TENT5C, NDRG1, H1-4, ARAF, DIS3L2, JARID2, GSN, CDC25A, SMAD3, PC, PTTG1, TSC1,
FANCG, NOTCH2, GSK3B, RECQL4, CYP1B1, CSNK2A3, CHST11, WNT4, MAFB, BCL2L1, ACVR1B, IL1B, BCL9, SP3, ACACA, ABL2, KMT2D, RTN3, NODAL, MYCLP1, TNFRSF10A, ERLIN2, TFDP1, ARFRP1, PRG2,
FANCE, PLEKHM2, CSF1R, DGKI, MRTFA, MET, PAK6, MAF, CLTA, GRB2, AKR1C4, FGF14, H3C13, NOS3, METTL18, LRIG3, POT1, PEG3, PPP3CA, KPNB1, SPEN, TERT, MELK, ASPSCR1, HOXC11,
DRC9, CDC42, WNT3, BRAF, ASPH, TAFA2, TNFRSF10C, GBP3, PDCD11, HOXA10, PASK, PER1, RYR3, CD19, BCL11A, CARS1, RNF43, DLL3, EYA1, MSH6, PPP4C, RERG, MAP2K7, PIK3CB, BAX,
RRM1, MITF, MRTFB, EPC1, AMER1, PRSS8, GATA1, CDC14C, ZRSR2P1, RAC3, SLC34A2, ABI1, RB1, CDC25C, RAD51C, SULF1, ELN, LFNG, LAMA5, NCOA2, GIT2, PHB1, KMT2A, WDCP, FANCD2,
XRCC6, CBFA2T3, RTL8C, DDX39B, ZMIZ1, SYK, SNAPC3, PROM1, BIRC8, MAD2L1, WNT10A, TLL2, ZMYND11, ERCC1, WDR1, MAPK8, TP63, CHCHD7, RPS21, E2F1, CARM1, CHEK2, PRICKLE1, FZD2, RASGEF1A,
GPR34, PRDM16, MAX, PSEN1, IRF8, MN1, SOCS1, DLL1, TEAD3, NPM1, PAK1, MEF2C, FGFR1OP2, STRN, AKT1, BCL3, CDKN2A, TNFRSF14, CYFIP2, POLD1, CENPU, PIMREG, IRAG2, PIK3R1, NUMA1,
BTBD18, ITGA8, RANBP17, POSTN, TAOK1, PTK2B, TET2, ERG, PRKDC, SUFU, NDUFAF1, LMBRD1, ELF4, NFATC2, TNC, ELL, MCL1, CCDC88C, RANBP2, EP400, AKT3, RPS6KA3, UFC1, BORCS8-MEF2B, EDIL3,
NUP107, EIF4A2, BTLA, TRAF5, MSI2, TACC2, MYH9, CSNK2A1, MSN, AFF4, EZR, ECT2L, IL15, PRDM1, LGALS3, TAF15, ATRNL1, CRTC3, CAD, NOTCH1, FGF1, RREB1, PPFIBP1, MAP2K3, CLTC,
SMC1A, FGF10, KSR1, CD22, CSNK1G2, RPS6KA1, SOCS3, HSP90AB1, RBM15, HEY1, SMAD4, BDNF, TTK, KDR, CDC14B, GTF2I, COL1A1, SH3D19, SSX3, PDCD1LG2, CSF3, WDR70, ZFP64, GPHN, FBXO31,
PTPN2, RTL8A, BLM, STX5, FAS, PLAT, NFKB1, WDFY3, VTI1A, PPM1D, RASGRF1, ADM, IKZF3, MLF1, ETV5, TMEM230, FSTL3, SS18, HOXD9, MED12, SOS1, ERBB3, LAMA1, SETSIP, FZD6,
ST6GAL1, AHCYL1, RUNX1, CFAP68, MLLT6, TLR4, RABEP1, GTSE1, PBX1, CRLF2, DUSP9, IRS1, ABCC3, ASXL1, PHF1, FANCC, H2BC11, ZNF207, FLT1, DUSP2, CTNNA1, SHC2, RAD52, PAX7, JAK1,
PTPRA, PDGFRA, SPTAN1, HRAS, IDH2, ZNF703, EML1, BACH1, SF3B1, KDM5C, AURKA, LRRC37A, TBX15, FANCM, KDM4C, KLK1, CIP2A, ROBO1, ATP8A2, PCLO, MYO1F, SDHB, TNFAIP3, SQSTM1, CBL,
SFPQ, TRIM33, ALK, ERCC3, MAP2K5, LTBP1, LCK, SCN8A, NAB2, NF2, KDM5A, VEGFA, IGF1, U2AF2, PRKACA, BIRC6, AGR3, DDX6, CHD6, PPP1CB, PPP3R1, CEP57, EBF1, INPP4B, SSX1,
KLK7, KAT2B, OGA, TGFB3, CDK7, TCL1A, EMSY, DLEC1, USP16, AR, GBP2, PCM1, FOS, INHBA, GRB10, GNAI1, ARIH2, MUC1, LGR5, IL21R, MAP3K6, HEPH, XIAP, ERCC4, CD8A,
FAF1, NR6A1, SDC4, MDH1, MEF2D, LPP, LRRC37A2, SMARCB1, FLNA, ERC1, DKK2, WNT16, HOOK3, PAPPA, SSX9P, PRRX2, PLCG1, TPO, CDK4, MAP2K2, PPP3CC, ESR1, REEP3, CDK2, CYP2C19,
GRM3, BIRC3, PML, GATA6, TRIP11, LCP1, ACSBG1, KDSR, BCORL1, SSX4B, TENM1, IDH1, NUTM2A, SPRY2, NKX2-5, KIAA1549, IKZF1, KMT2C, RTEL1, RPN1, EPHA3, CXCR4, MAPK3, AFF1, SIRT1,
CNTN1, NTF4, SMO, ATF3, AURKB, ZNF521, NUP214, PIK3CA, MLLT3, MYCN, TPM4, HDAC3, ALDH2, TIAM1, DTX4, AKR1C3, PTPN11, EGR1, FRK, MEF2B, EWSR1, SLC1A2, CDKN2D, HNRNPA2B1, CBLB,
OLR1, HSP90AA4P, MAP3K14, CDKL5, STAT5A, ADD3, COL11A1, HMGB1, RHOD, SKP2, CCNB1IP1, SPECC1, POLD4, RAD51B, SHC1, NCOA1, TMEM127, KAT6B, CRADD, CDC73, HOXA3, CTNND2, AKAP9, PIK3R2, SPP1,
TGFBI, GLI3, WT1, H1-3, CPNE1, MBNL1, APC, EYA2, YY1AP1, RPL22, SLC45A3, BCL2L2, NUTM2F, SPTBN1, ATIC, KALRN, TACC3, HOXA9, ASTN2, THADA, UBE2C, FZD10, HDAC6, NCSTN, STAT5B,
RPN2, STYK1, RICTOR, PDGFA, EGR3, ARHGEF12, EPOR, RAC1, SOX11, PRKCD, RTL8B, BRD3, BCL2, SSX8P, CAMK2G, UFM1, PTK2, MLH1, CAMTA1, PIK3CG, NBR1, CD74, MACROD1, COL1A2, MPL,
CDK12, RMI2, KDM1A, ERBB2, WNT11, BARD1, BAG4, PAFAH1B2, DKK1, RBM6, MAML2, DAB2IP, ALDOC, GOPC, TOP2B, CRKL, SETD2, APH1A, DLL4, TMPRSS2, SSX5, GRHPR, PRCC, AKR1C2, RELN,
GRIN2A, WWTR1, ATG5, SORBS2, POMGNT1, STIL, FNBP1, SDHC, FHIT, TUSC3, TP73, MGMT, DKK4, FLCN, SOD2, BRSK1, BMP4, LHFPL6, NTRK1, TBL1XR1, EGR2, CACNA1F, MAP2K6, ID1, IRF1,
GON4L, SEC31A, USP5, ROS1, CAMK2B, NFKBIA, SMARCA4, BCAS3, ZFTA, KMT2B, CAMK2A, TFRC, STAT1, BRWD3, DNAJB1, IRF4, MECOM, JAG2, TPM3, WNT2B, PLCB4, CNBP, CEP43, EED, POU2AF1,
PPP1R13B, HGF, HSP90AB3P, LMO2, BRD4, PPARGC1A, DNMT3A, PCBP1, KIF5B, FLT3LG, H3C14, POU5F1, KDM6A, PSIP1, PCSK7, WASF2, CKS1B, PFDN5, XPC, TOP1, ZNF444, MAPK8IP2, MLLT11, ETS2, BCL2A1,
KAT6A, SORT1, AKAP12, EDNRB, CCNE1, NOD1, EXT1, FGFR1, PALB2, EIF4E, MTCP1, TRPS1, IGFBP2, MIB1, MADD, TAF1L, ITGA5, APLP2, CAV1, NR3C1, NAV3, BTK, CEP85L, HDAC2, RAC2,
ACKR3, KIAA0232, TEAD2, TFEB, CTSA, GMPS, RGS7, LOX, NF1, PRF1, SIK3, ZNF217, NUTM2D, ZNF585A, CCDC6, NPM2, CCL2, MYO18A, GPC3, LYL1, CIT, ZC3H7A, KLHL6, PTCH1, EGF,
NIN, IRF2BP2, SNX9, NFIB, SMAD2, SFRP4, FANCB, MMP9, XBP1, GATA2, BUB1B-PAK6, ICAM1, ANGPT1, IRS2, TERF2, GNG4, CDK8, ID4, WEE1, FANCL, SMARCA5, HSPA4, CKB, DUSP22, CCNB3,
CDC50A, H2AX, SRGAP3, CMKLR1, FLT4, NCAM1, ITGB3, NSD1, NSD2, ERCC2, STK11, PTPRO, IFNG, HNF1A, CBLC, FCGR2A, AKT2, LRRK2, PAX3, FEN1, IL1RAP, CNOT2, FGFR3, BAIAP2L1, ABL1,
PDE4DIP, PPP3CB, LMO7, FLYWCH1, ACVR2A, RASAL1, PAG1, CTCF, FASLG, HDAC4, NACA, EXOSC6, POU5F1B, CIITA, GAS7, MAGEE1, IL1R1, ZFYVE19, TFPT, ATG13, TCF12, PATZ1, BCR, PTK7, RALGDS,
AFDN, PTPN6, DPM1, POFUT1, HLF, LRP5, COL9A3, MYBL1, DDX20, GBP1, ERBB4, ATF1, PTPA, ACSL6, FRYL, CPSF6, AUTS2, STAT6, SOX10, NONO, LRP1B, DDX5, LIFR, PHF6, PTEN,
PPP2CB, ID3, ATR, EEFSEC, CBFB, TNFRSF17, INPP5A, MAP2K1, ETV1, ADGRG7, NSD3, ZFPM2, FANCF, ZIC2, PLA2G5, H3C15, SNCG, NCOR2, MAGED1, BCL10, CEP170B, TAF1, NTF3, CCND3, MAP3K7,
IFRD1, RPTOR, OMD, BRIP1, WRN, CCND2, RCSD1, PRKCB, SLX4, PKM, PTPRR, DCLK2, TFE3, PRKCA, H2AC4, PMS2, SRC, DOCK1, JAK3, MAML1, POM121, EXT2, CHMP2B, WWOX
